brain
Rattus norvegicus, TISSUES (Jensen lab), knowledge channel; confidence from 1 to 5

1: The portion of the vertebrate central nervous system that constitutes the organ of thought and neural coordination, includes all the higher nervous centers receiving stimuli from the sense organs and interpreting and correlating them to formulate the motor impulses, is made up of neurons and supporting and nutritive structures, is enclosed within the skull, and is continuous with the spinal cord through the foramen magnum. Also named encephalon. 2: A nervous center in invertebrates comparable in position and function to the vertebrate brain.

Identifier: BTO:0000142
Parent terms: part of central nervous system; part of head
Child terms with annotated genes: brain stem (333); forebrain (110); glia (7); limbic system (69); embryonic brain (10)
Aspect: BrendaTissueOBO
Further genes annotated only to more specific terms: 366

Genes annotated directly: confidence 4, UniProtKB-RC (969):
Aagab, Abat, Abca2, Abcc9, Abhd10, Abhd16a, Abhd18, Acbd6, Acot7, Acsl1, Acsl3, Acsl4, Acsl5, Acsl6, Actn4, Adam10, Adcy2, Adcyap1r1, Adm, Adora1, Adora2a, Adora2b, Adora3, Adprh, Adra1a,
Afdn, Agfg1, Agt, Ahi1, Aip, Ajap1, Ak1, Ak6, Akap5, Akr1c14, Akt3, Aktip, Alcam, Aldoc, Ampd2, Ankrd46, Ankrd54, Anks1b, Antxr1, Ap1b1, Ap2a2, Ap2b1, Ap2m1, Ap2s1, Apba1,
Apba2, Apbb1, Apln, Aplnr, App, Aqp3, Aqp4, Arf1, Arf2, Arf3, Arf3-2, Arf4, Arf5, Arf6, Arglu1, Arl6ip5, Armc10, Arpp19, Arrb2, Arxes2, Asah1, Asic2, Asic4, Asphd2, Atf2,
Atf4, Atl1, Atn1, Atp1a1, Atp1a3, Atp1b1, Atp1b2, Atp1b3, Atp2a2, Atp2b3, Atp5pd, Atp6v0a1, Atp6v0e2, Atp6v1b2, Atp6v1c1, Atp6v1f, Atxn1, Atxn3, Aup1, Axin2, B3galt4, B3gat1, B3gat2, B9d2, Bad,
Bag1, Bag6, Banf1, Basp1, Bax, Bcan, Bcas1, Bcat1, Bcl2, Bcl2l1, Bdnf, Bex4, Bin1, Blcap, Bmal1, Bmerb1, Brinp1, Bscl2, Bsg, Bsn, Bspry, C12h12orf43, C1h15orf40, C1h19orf47, C1qa,
C1qtnf5, C8h11orf87, Ca4, Ca8, Cabp1, Cacna1c, Cacna1d, Cacna1g, Cacna1h, Cacna2d1, Cacnb1, Cacnb2, Cacnb3, Cadm2, Cadm4, Calb1, Calb2, Calcr, Calm1, Calm3, Camk1, Camk1g, Camk2b, Camk2g, Camk2n2,
Camkk1, Camkmt, Carm1, Cask, Caskin1, Casp3, Cbln2, Ccdc51, Ccdc93, Cckbr, Cd300lf, Cd47, Cd82, Cdc42, Cdc42bpa, Cdc42bpb, Cdc50a, Cdh8, Cdk5, Cdk5r1, Cdk5rap1, Cdk5rap2, Cdkl3, Cebpd, Celf2,
Cend1, Chgb, Chi3l1, Chm, Chn1, Chp1, Chrm3, Chrna7, Cib2, Cisd1, Ckb, Clcn2, Clcn5, Clcn7, Clic4, Clock, Cnga2, Cnih2, Cnp, Cnr1, Cnrip1, Cntfr, Cntn1, Cntn2, Cntnap1,
Coq3, Coq9, Cox14, Cox4i1, Cpd, Cpe, Cplx1, Cplx2, Cpne9, Crebl2, Crlf2, Crmp1, Crybb1, Cspg5, Cst3, Cstb, Cstf1, Ctsd, Ctss, Ctu1, Ctxn1, Cx3cl1, Cyb5r1, Cyp2d4, Cyp3a9,
Cyth2, Dab1, Dab2ip, Dbi, Dbp, Dcaf11, Dcc, Dctn4, Dcun1d5, Ddn, Ddx52, Dffb, Dgka, Dgki, Dhx30, Dlc1, Dlg1, Dlg3, Dlg4, Dlgap1, Dlgap2, Dlgap3, Dlgap4, Dlk1, Dlx5,
Dnajc27, Dnajc5, Dnm1, Dnm1l, Dnm2, Dnm3, Dnmt1, Doc2b, Dohh, Dph2, Dpp10, Dpp6, Dpysl3, Dpysl4, Drd2, Drd3, Dusp26, Dync1li2, Dynll1, Dynll2, Dyrk3, Ednrb, Eef1a1, Efnb1, Egfl8,
Eif2s1, Eipr1, Emc10, Eml2, Eno1, Enoph1, Enpp6, Ensa, Entpd2, Epn2, Ermn, Ero1a, Exoc2, Exoc3, Exoc5, Exoc6, Exoc7, Exoc8, Faim2, Fam89b, Farsa, Fez1, Fgd4, Fgf2, Fgf20,
Fgf9, Fgfr1op2, Fkbp1a, Fnbp1, Fnta, Fntb, Folh1, Foxg1, Fstl1, Fundc1, Furin, Fzd9, Gabbr1, Gabbr2, Gabra1, Gabra2, Gabra3, Gabra4, Gabra6, Gabrb1, Gabrb2, Gabrb3, Gabrd, Gabrg1, Gabrg2,
Gabrg3, Gad2, Galr2, Gap43, Gapdh, Gdi1, Gfap, Gfra4, Ggh, Ggt1, Ggt7, Gja1, Glra2, Glra3, Gls, Gmeb1, Gna11, Gna12, Gnaq, Gnb2, Gnb5, Gnl3, Gnpat, Gosr1, Gosr2,
Gpc1, Gpm6a, Gpr12, Gpr173, Gpr19, Gpr26, Gpr27, Gpr37, Gpr6, Gpr85, Gria1, Gria2, Gria3, Gria4, Grid1, Grid2, Grik1, Grik2, Grik3, Grik4, Grik5, Grin1, Grin2a, Grin2b, Grin2c,
Grin2d, Grin3a, Grin3b, Grk2, Grk3, Grk6, Grm1, Grm2, Grm3, Grm5, Gskip, Gstm2, Gulp1, H2az1, H3f3a, H3f3b, Hap1, Hapln2, Hat1, Hbp1, Hcrt, Hcrtr1, Hcrtr2, Hdgfl2, Hibch,
Hk1, Hnmt, Hnrnpa1, Hnrnph1, Hpca, Hpcal1, Hpcal4, Hras, Hs3st2, Hsd17b10, Hsp90aa1, Hsp90aa1-ps17, Hspa13, Hspa1a, Hspa1b, Htr1b, Htr3a, Htr4, Htt, Hyou1, Igf1r, Igsf1, Ik, Il1rl2, Ina,
Inpp4a, Inpp4b, Inpp5e, Inpp5j, Inppl1, Insyn1, Iqsec3, Ist1, Itfg1, Itga1, Itga7, Itgb1, Itpka, Itpkb, Itpr1, Itpr2, Itsn1, Jag2, Jam3, Kazn, Kcna1, Kcna2, Kcna3, Kcna4, Kcna5,
Kcna6, Kcnab1, Kcnb1, Kcnb2, Kcnc2, Kcnc3, Kcnd3, Kcng3, Kcnh3, Kcnh4, Kcnh5, Kcnip1, Kcnip2, Kcnip3, Kcnj10, Kcnj12, Kcnj13, Kcnj3, Kcnj9, Kcnmb4, Kcnn1, Kcnq2, Kcnq3, Kcns1, Kcns3,
Kcnt1, Kcnv1, Kctd5, Khdrbs2, Khdrbs3, Khsrp, Kif1b, Kif5c, Klc1, Klhl12, Klhl24, L1cam, Lamb2, Lamp5, Ldah, Lgals1, Lgals3, Lgi1, Lhfpl5, Lhfpl6, Lhx1, Lhx2, Lhx5, Lhx9, LOC108348323,
Lpar1, Lrrc4b, Lrrc57, Lrrtm4, Lsg1, Lurap1, Luzp1, Lysmd1, Lzts2, Mag, Man1b1, Map1a, Map1lc3a, Map1lc3b, Map1lc3b2, Map3k1, Mapk10, Mapk8, Mapk8ip2, Mapk9, Mapt, Marcks, Matk, Mbp, Mchr1,
Mea1, Mfge8, Mlip, Mllt11, Mmd, Mmp24, Mobp, Mog, Morn4, Mpdz, Mras, Mri1, Msrb1, Mtor, Myl12a, Myzap, Nab1, Nabp2, Naf1, Nanp, Nap1l5, Ncam1, Ncan, Ncbp1, Nceh1,
Nckap1, Ncor1, Ncs1, Ncstn, Ndel1, Necab1, Nedd8, Nefh, Nell2, Neo1, Neurod1, Nfasc, Nfyc, Ngb, Ngef, Nlgn1, Nme2, Nms, Nnat, Nob1, Nos1, Nos3, Notch2, Npr1, Nptn,
Nptx1, Nptxr, Npvf, Npy1r, Npy5r, Nr3c2, Nrcam, Nrgn, Nrn1, Nrxn1, Nrxn2, Nrxn3, Nsdhl, Nsg1, Nsmf, Ntrk2, Ntsr1, Nudt18, Nudt3, Nup62, Nxph1, Nxph3, Nxph4, Nxt2, Ola1,
Olfm2, Olr59, Opcml, Oprd1, Oprk1, Oprl1, Oprm1, Osr1, Ost4, Otx1, P2rx7, Pacs1, Pafah1b1, Pag1, Pak1, Pak2, Pak3, Pcmt1, Pcp4, Pcsk2, Pcyox1, Pdcl, Pde4a, Pde4b, Pde7a,
Pdgfd, Pdia3, Pdpk1, Pdzd2, Penk, Per3, Pex5l, Pfdn2, Pfkp, Pfn2, Pgap1, Pgap2, Pgap4, Pggt1b, Phactr1, Phlpp1, Phyhip, Pi4k2a, Pias3, Pick1, Pik3ip1, Pip4k2b, Pip4p1, Pip5k1b, Pitpna,
Pla2g2c, Pla2g4a, Plbd2, Plcb4, Plcd1, Pld2, Pld3, Plk4, Plp1, Plpp7, Plrg1, Pnck, Pnoc, Pnpla7, Poglut3, Pomgnt2, Pou3f2, Ppfia4, Ppia, Ppial4d, Ppm1b, Ppm1e, Ppm1f, Ppp1ca, Ppp1cb,
Ppp1r2, Ppp1r7, Ppp1r9a, Ppp1r9b, Ppp3r1, Ppt1, Ppt2, Prdx2, Prepl, Prickle1, Prkacb, Prkar1a, Prkca, Prkcb, Prkcd, Prkce, Prkcg, Prkcz, Prlh, Prnp, Prr7, Prune2, Psmb3, Psmd1, Ptgds,
Ptn, Ptpn1, Ptpn23, Ptpn5, Ptpre, Pvalb, Qki, Rab15, Rab18, Rab3a, Rab3c, Rab3gap1, Rab3gap2, Rab4a, Rabac1, Rabep1, Rabggta, Rabggtb, Rad23b, Ralbp1, Rasa2, Rasgrf1, Rasgrp1, Rassf4, Rbck1,
Rce1, Rell2, Rem2, Rgs10, Rgs12, Rgs14, Rgs3, Rgs4, Rgs5, Rgs7, Rgs7bp, Rgs8, Rgs9, Rims1, Rims2, Rims3, Rit2, Rnf185, Rock1, Rock2, Rom1, Rph3a, Rpn1, Rps13, Rps18,
Rps18l1, Rragb, RragB-2, Rsrc1, Rtn4rl1, Rufy3, Rxrg, S1pr2, S1pr5, Safb, Samd14, Sart1, Sbk1, Sbk1-2, Scamp4, Scarb2, Scfd1, Scg3, Scn1b, Scn3b, Scn4b, Sct, Sdcbp2, Sec61a1, Sel1l,
Selenow-2, Senp2, Septin9, Serinc1, Setd3, Sfswap, Sfxn5, Sh3bp4, Sh3gl1, Sh3gl2, Sh3gl3, Shank1, Shank2, Shank3, Shc1, Shc3, Shox2, Sidt1, Sigmar1, Sirpa, Ska1, Slc15a4, Slc1a2, Slc1a3, Slc22a17,
Slc25a11, Slc25a18, Slc25a29, Slc25a51, Slc2a1, Slc32a1, Slc35g2, Slc38a2, Slc38a5, Slc44a1, Slc45a1, Slc4a10, Slc4a2, Slc4a4, Slc6a1, Slc6a15, Slc6a17, Slc6a20a, Slc6a5, Slc6a9, Slc8a1, Slco1a5, Slco2b1, Smad1, Smad2,
Smad3, Smad9, Smarcal1, Smarce1, Snap23, Snap91, Snapin, Snca, Sncb, Snrpn, Sorbs2, Sort1, Sparcl1, Spns1, Sqstm1, Srd5a1, Srek1, Sstr1, Sstr2, Sstr4, St18, St3gal2, St3gal4, Stk39, Stmn2,
Stmn3, Stx17, Stx1a, Stx1b, Stx5, Stx7, Stx8, Stxbp1, Stxbp2, Stxbp5, Sult4a1, Sv2a, Sv2c, Svip, Svop, Syn1, Syn2, Syn3, Syndig1, Synj1, Synj2, Synpr, Synrg, Syp, Syt1,
Syt11, Syt13, Syt4, Syt5, Syt6, Tacr3, Tada1, Tamalin, Taok2, Tcp11l2, Tdrd5, Tecr, Tepsin, Tfap2a, Tgfb3, Thy1, Tiprl, Tmeff1, Tmem106b, Tmem106c, Tmem17, Tmem184c, Tmem196, Tmem204, Tmem59l,
Tmem86b, Tmigd3, Tnr, Tor3a, Tox3, Tpbg, Tpi1, Tpm1, Tpm4, Tpp1, Tppp3, Trak2, Trappc4, Trarg1, Trim3, Trim35, Triqk, Trmt10b, Trpm4, Trub1, Tsen2, Tsnax, Tspan11, Tspan12, Tspan2,
Tspan5, Tspoap1, Ttll1, Tub, Txndc15, Tyms, Tyro3, Ube2b, Ube2n, Ubl3, Uchl1, Unc13a, Unc13b, Unc13c, Usp21, Uts2b, Vac14, Vamp1, Vamp2, Vdac1, Vldlr, Vps33a, Vps33b, Vps45, Wasf1,
Wdr44, Wdr7, Wscd1, Xrcc1, Ythdc1, Ywhab, Ywhae, Ywhaz, Zc3h14, Zc3h15, Zcchc12, Zfp382, Zfp422, Zfp57, Zfp639, Zfp652, Zfr, Zgpat, Zwint
